Set: foraging behavior variant WBPhenotype:0000662
Species: Caenorhabditis elegans
Database: WormEnrichr library RNAi Phenotypes WormBase 2018
Set type: genes associated with a phenotype

Genes (148):
- acn-1 (Inactive angiotensin-converting enzyme-related protein)
- aco-2 (putative aconitate hydratase, mitochondrial)
- act-1 (Actin-1)
- act-2 (Actin-2)
- act-3 (Actin-3)
- act-5 (Actin)
- adk-1 (Adenosine kinase)
- aka-1 (FYVE-type domain-containing protein)
- algn-2 (Alpha-1,3/1,6-mannosyltransferase ALG2)
- ant-1.1 (ADP/ATP translocase)
- ant-1.3 (ADP/ATP translocase)
- ant-1.4 (ADP/ATP translocase)
- apm-1 (MHD domain-containing protein)
- aps-1 (AP complex subunit sigma)
- asb-2 (ATP synthase F(0) complex subunit B2, mitochondrial)
- B0250.7 (DUF4258 domain-containing protein)
- C16A3.5 (NADH dehydrogenase)
- cacn-1 (Splicing factor Cactin)
- cchl-1 (putative holocytochrome-c-type synthase)
- cox-4 (Cytochrome c oxidase subunit 4)
- cox-5A (Cytochrome c oxidase subunit 5A, mitochondrial)
- cox-5B (COX5B-domain-containing protein)
- cox-6C (Mitochondrial cytochrome c oxidase subunit VIc/VIIs domain-containing protein)
- cox-7C (Cytochrome c oxidase polypeptide VIIc)
- crn-5 (Exosome complex component RRP46 homolog)
- cyc-1 (Cytochrome c domain-containing protein)
- cyp-42A1 (Cytochrome P450 4V2)
- cytb-5.1 (Cytochrome b5)
- daf-15 (Raptor N-terminal CASPase-like domain-containing protein)
- dhcr-7 (7-dehydrocholesterol reductase)
- did-2 (Charged multivesicular body protein 1b)
- dld-1 (Dihydrolipoyl dehydrogenase, mitochondrial)
- dlst-1 (Dihydrolipoyllysine-residue succinyltransferase component of 2-oxoglutarate dehydrogenase complex, mitochondrial)
- drsh-1 (Ribonuclease 3)
- dve-1 (Homeobox protein dve-1)
- eat-6 (Sodium/potassium-transporting ATPase subunit alpha)
- ech-6 (putative enoyl-CoA hydratase, mitochondrial)
- eef-1A.1 (Elongation factor 1-alpha)
- eef-2 (Elongation factor 2)
- elo-3 (Putative fatty acid elongase 3)
- elo-5 (Long chain fatty acid elongase 5)
- elt-2 (Transcription factor elt-2)
- eps-8 (SAM domain-containing protein;SH3 domain-containing protein)
- erm-1 (Moesin/ezrin/radixin homolog 1)
- F01G4.6 (Phosphate carrier protein, mitochondrial)
- F09E5.11 (Transmembrane protein 199)
- F36A2.7 (Cytochrome c oxidase subunit 4)
- F55F10.1 (Midasin;VWFA domain-containing protein)
- F55F8.2 (ATP-dependent RNA helicase)
- fath-1 (Fatty acid 2-hydroxylase)
- gpx-1 (Glutathione peroxidase 1)
- hmgs-1 (Hydroxymethylglutaryl-CoA synthase)
- hsp-60 (Chaperonin homolog Hsp-60, mitochondrial;Heat shock protein 60)
- ifa-1 (Intermediate filament protein A;Intermediate filament protein ifa-1)
- ifa-3 (Intermediate filament protein ifa-3)
- K12H4.5 (uncharacterized protein)
- lars-1 (Leucine--tRNA ligase)
- let-363 (Target of rapamycin homolog)
- let-60 (Ras protein let-60)
- let-70 (Ubiquitin-conjugating enzyme E2 2)
- let-754 (Adenylate kinase)
- let-767 (Very-long-chain 3-oxooacyl-coA reductase let-767)
- lpd-7 (Pescadillo homolog)
- lpd-8
- lpd-9 (LiPid Depleted)
- lpin-1 (LNS2/PITP domain-containing protein)
- mask-1 (Ankyrin repeat and KH domain-containing protein mask-1;K Homology domain-containing protein)
- mdh-2 (Malate dehydrogenase, mitochondrial)
- mdt-15 (Mediator of RNA polymerase II transcription subunit 15)
- mlst-8 (Target of rapamycin complex subunit lst8)
- mrpl-37 (Large ribosomal subunit protein mL37)
- mrps-17 (Small ribosomal subunit protein uS17m)
- mtch-1 (Mitochondrial carrier)
- mua-6 (Intermediate filament protein ifa-2)
- ndab-1 (Acyl carrier protein)
- ndua-13 (NADH dehydrogenase)
- ndua-5 (putative NADH dehydrogenase)
- nduf-11 (Complex I-B14.7)
- nhx-2 (Na(+)/H(+) exchanger protein 2)
- nkb-1 (Sodium/potassium-transporting ATPase subunit beta-1)
- nuo-1 (NADH dehydrogenase)
- nuo-2 (NADH dehydrogenase)
- nuo-3 (NADH dehydrogenase)
- nuo-4 (Deoxynucleoside kinase domain-containing protein;NADH dehydrogenase)
- nuo-5 (NADH-ubiquinone oxidoreductase 75 kDa subunit, mitochondrial)
- nuo-6 (NADH dehydrogenase)
- ostd-1 (Dolichyl-diphosphooligosaccharide--protein glycosyltransferase subunit 2)
- pabp-2 (RRM domain-containing protein)
- pars-1 (proline--tRNA ligase)
- pcyt-1 (Putative choline-phosphate cytidylyltransferase;choline-phosphate cytidylyltransferase)
- pept-1 (Peptide transporter family 1)
- pha-4 (Defective pharyngeal development protein 4)
- pmt-1 (Phosphoethanolamine N-methyltransferase 1)
- ppfr-4 (Serine/threonine-protein phosphatase 4 regulatory subunit ppfr-4)
- prx-12 (Peroxisome assembly protein 12)
- prx-13 (Peroxisomal membrane protein PEX13)
- prx-14 (Peroxisomal membrane protein PEX14)
- prx-19 (Putative peroxisomal biogenesis factor 19)
- prx-3 (Peroxisomal biogenesis factor 3)
- prx-5 (TPR_REGION domain-containing protein)
- psf-1 (putative DNA replication complex GINS protein PSF1)
- R05D3.8 (Putative RNA-binding protein R05D3.8)
- R07E5.7 (vacuolar ATPase assembly integral membrane protein VMA21)
- rfp-1 (E3 ubiquitin-protein ligase bre-1)
- rpl-10L (Large ribosomal subunit protein uL16)
- rpl-11.2 (Large ribosomal subunit protein uL5B)
- rpl-13 (Large ribosomal subunit protein eL13)
- rpl-3 (Large ribosomal subunit protein uL3)
- rpl-8 (Large ribosomal subunit protein uL2)
- rpl-9 (Large ribosomal subunit protein uL6)
- rplp-0 (Large ribosomal subunit protein uL10)
- rps-11 (Small ribosomal subunit protein uS17)
- rps-15 (Small ribosomal subunit protein uS19)
- rps-27 (Small ribosomal subunit protein eS27)
- rps-8 (Small ribosomal subunit protein eS8)
- sbp-1 (Processed sterol regulatory element binding protein sbp-1)
- sco-1 (Thioredoxin domain-containing protein)
- sdha-1 (Succinate dehydrogenase)
- sdha-2 (Succinate dehydrogenase)
- sdhb-1 (Succinate dehydrogenase)
- skpo-3 (peroxidase)
- skr-10 (Skp1-related protein)
- skr-7 (Skp1-related protein)
- skr-8 (Skp1-related protein)
- skr-9 (Skp1-related protein)
- spl-1 (Sphingosine-1-phosphate lyase)
- srg-69 (Serpentine receptor class gamma-69)
- stl-1 (Stomatin-like protein stl-1)
- syx-2 (Putative syntaxin-2)
- T02H6.11 (Cytochrome b-c1 complex subunit 7)
- tbx-2 (T-box protein 2)
- tkt-1 (transketolase)
- tom-1 (Lethal giant larvae homologue 2 domain-containing protein;V-SNARE coiled-coil homology domain-containing protein)
- tomm-20 (Mitochondrial import receptor subunit TOM20 homolog)
- ubc-6 (UBC core domain-containing protein)
- ubc-9 (SUMO-conjugating enzyme UBC9)
- ubl-5 (Ubiquitin-like protein 5)
- ucr-1 (Cytochrome b-c1 complex subunit 1, mitochondrial;Peptidase M16 C-terminal domain-containing protein)
- unc-108 (Ras-related protein Rab-2)
- unc-32 (V-type proton ATPase 116 kDa subunit a 1)
- vha-17 (V-type proton ATPase subunit e)
- vha-2 (V-type proton ATPase 16 kDa proteolipid subunit c 3)
- vha-3 (V-type proton ATPase 16 kDa proteolipid subunit 2/3)
- vha-6 (V-type proton ATPase 116 kDa subunit a 3)
- vps-16 (Vacuolar protein sorting-associated protein 16 homolog)
- vps-34 (Phosphatidylinositol 3-kinase catalytic subunit type 3)
- wah-1 (Pyr_redox_2 domain-containing protein)
- Y57G11C.1147 (Protein BRICK1)
